# MP:0003009 abnormal cytokine secretion

Organism: Mus musculus
Source: Enrichr library MGI Mammalian Phenotype 2017
Set type: genes associated with a phenotype

Genes (130):
- Ccr2 (C-C motif chemokine receptor 2)
- Tbk1 (TANK-binding kinase 1)
- Tnfaip3 (tumor necrosis factor, alpha-induced protein 3)
- Il15 (interleukin 15)
- Mmp28 (matrix metallopeptidase 28 (epilysin))
- Pgr (progesterone receptor)
- Ccr4 (C-C motif chemokine receptor 4)
- Ptgdr2 (prostaglandin D2 receptor 2)
- Nod1 (nucleotide-binding oligomerization domain containing 1)
- Ppp3cb (protein phosphatase 3, catalytic subunit, beta isoform)
- HLA-DQB1
- Ifng (interferon gamma)
- Lat2 (linker for activation of T cells family, member 2)
- Nfkb1 (nuclear factor of kappa light polypeptide gene enhancer in B cells 1, p105)
- Il9 (interleukin 9)
- CCL13
- Ahr (aryl-hydrocarbon receptor)
- Selp (selectin, platelet)
- Erap1 (endoplasmic reticulum aminopeptidase 1)
- Tirap (toll-interleukin 1 receptor (TIR) domain-containing adaptor protein)
- Stim1 (stromal interaction molecule 1)
- Il10 (interleukin 10)
- Eif2ak4 (eukaryotic translation initiation factor 2 alpha kinase 4)
- Ptpn13 (protein tyrosine phosphatase, non-receptor type 13)
- Foxp3 (forkhead box P3)
- Mif (macrophage migration inhibitory factor (glycosylation-inhibiting factor))
- Cd276 (CD276 antigen)
- Marchf7 (membrane associated ring-CH-type finger 7)
- Tlr5 (toll-like receptor 5)
- Tbx21 (T-box 21)
- Ifnar1 (interferon (alpha and beta) receptor 1)
- Il4 (interleukin 4)
- Lect2 (leukocyte cell-derived chemotaxin 2)
- Sgms1 (sphingomyelin synthase 1)
- Was (Wiskott-Aldrich syndrome)
- Ccr5 (C-C motif chemokine receptor 5)
- Mex3c (mex3 RNA binding family member C)
- Anxa5 (annexin A5)
- Dusp1 (dual specificity phosphatase 1)
- Bcl10 (B cell leukemia/lymphoma 10)
- Tcra (T cell receptor alpha chain)
- Tlr2 (toll-like receptor 2)
- Mefv (Mediterranean fever)
- Mir21a (microRNA 21a)
- Abcg1 (ATP binding cassette subfamily G member 1)
- Birc3 (baculoviral IAP repeat-containing 3)
- Atf2 (activating transcription factor 2)
- Lgals1 (lectin, galactose binding, soluble 1)
- Crlf2 (cytokine receptor-like factor 2)
- Rel (Rel proto-oncogene, NFKB subunit)
- Pecam1 (platelet/endothelial cell adhesion molecule 1)
- Mapk8 (mitogen-activated protein kinase 8)
- Cxcl10 (C-X-C motif chemokine ligand 10)
- Mir155 (microRNA 155)
- Fos (Fos proto-oncogene, AP-1 transcription factor subunit)
- Cxcr2 (C-X-C motif chemokine receptor 2)
- Txk (TXK tyrosine kinase)
- Pdcd1 (programmed cell death 1)
- Lat (linker for activation of T cells)
- Ighm (immunoglobulin heavy constant mu)
- Slamf1 (signaling lymphocytic activation molecule family member 1)
- Def6 (differentially expressed in FDCP 6)
- Pdcd1lg2 (programmed cell death 1 ligand 2)
- Zbtb32 (zinc finger and BTB domain containing 32)
- Bcl3 (B cell leukemia/lymphoma 3)
- Ager (advanced glycosylation end product-specific receptor)
- Fbxo11 (F-box protein 11)
- Gfi1 (growth factor independent 1 transcription repressor)
- Map3k2 (mitogen-activated protein kinase kinase kinase 2)
- Dusp10 (dual specificity phosphatase 10)
- Nlrp3 (NLR family, pyrin domain containing 3)
- Il4ra (interleukin 4 receptor, alpha)
- Gnai2 (G protein subunit alpha i2)
- Tlr1 (toll-like receptor 1)
- Stat6 (signal transducer and activator of transcription 6)
- Mpz (myelin protein zero)
- Spred1 (sprouty protein with EVH-1 domain 1, related sequence)
- Mog (myelin oligodendrocyte glycoprotein)
- Tnfsf4 (tumor necrosis factor (ligand) superfamily, member 4)
- Crh (corticotropin releasing hormone)
- Tnfsf12 (tumor necrosis factor (ligand) superfamily, member 12)
- Ptprc (protein tyrosine phosphatase receptor type C)
- Mmp9 (matrix metallopeptidase 9)
- Map4k1 (mitogen-activated protein kinase kinase kinase kinase 1)
- Tlr9 (toll-like receptor 9)
- Myd88 (myeloid differentiation primary response gene 88)
- Nfil3 (nuclear factor, interleukin 3, regulated)
- Dusp2 (dual specificity phosphatase 2)
- Ticam1 (TIR domain containing adaptor molecule 1)
- Ido1 (indoleamine 2,3-dioxygenase 1)
- Mapkapk2 (MAP kinase-activated protein kinase 2)
- Cxcl9 (C-X-C motif chemokine ligand 9)
- Lta (lymphotoxin A)
- Vipr2 (vasoactive intestinal peptide receptor 2)
- Nfkbiz (nuclear factor of kappa light polypeptide gene enhancer in B cells inhibitor, zeta)
- Ciita (class II transactivator)
- Stk17b (serine/threonine kinase 17b (apoptosis-inducing))
- Ms4a2 (membrane-spanning 4-domains, subfamily A, member 2)
- Ltb4r1 (leukotriene B4 receptor 1)
- Sema4a (sema domain, immunoglobulin domain (Ig), transmembrane domain (TM) and short cytoplasmic domain, (semaphorin) 4A)
- Orai1 (ORAI calcium release-activated calcium modulator 1)
- Litaf (LPS-induced TN factor)
- Tnfrsf1a (tumor necrosis factor receptor superfamily, member 1a)
- Nfkbib (nuclear factor of kappa light polypeptide gene enhancer in B cells inhibitor, beta)
- Socs1 (suppressor of cytokine signaling 1)
- Fyn (Fyn proto-oncogene, Src family tyrosine kinase)
- Stx11 (syntaxin 11)
- Cabin1 (calcineurin binding protein 1)
- Irak4 (interleukin-1 receptor-associated kinase 4)
- Tlr6 (toll-like receptor 6)
- Tlr3 (toll-like receptor 3)
- Il18rap (interleukin 18 receptor accessory protein)
- Hpgds (hematopoietic prostaglandin D synthase)
- Cd14 (CD14 antigen)
- Ctss (cathepsin S)
- Nfkb2 (nuclear factor of kappa light polypeptide gene enhancer in B cells 2, p49/p100)
- Map3k8 (mitogen-activated protein kinase kinase kinase 8)
- Slc33a1 (solute carrier family 33 (acetyl-CoA transporter), member 1)
- Tlr4 (toll-like receptor 4)
- Smad3 (SMAD family member 3)
- Mapk3 (mitogen-activated protein kinase 3)
- Ephb6 (Eph receptor B6)
- Pdcd4 (programmed cell death 4)
- Nox1 (NADPH oxidase 1)
- Ramp1 (receptor (calcitonin) activity modifying protein 1)
- Havcr1 (hepatitis A virus cellular receptor 1)
- Pzp2 (PZP alpha-2-macroglobulin like 2)
- Stat4 (signal transducer and activator of transcription 4)
- Cd274 (CD274 antigen)
- Peli1 (pellino 1)
